Organism: Homo sapiens
Source: Gene Ontology annotations
Aspect: biological process
Evidence codes: IGI genetic interaction

Genes annotated directly (1):
- KLF4 (KLF transcription factor 4): involved in, IGI with RNAcentral:URS00003768C5_9606 (part of cellular response to tumor necrosis factor) PMID:22267480

GO term: negative regulation of leukocyte adhesion to arterial endothelial cell
Any process that stops, prevents or reduces the frequency, rate or extent of leukocyte adhesion to arterial endothelial cell.
Identifier: GO:1904998
Synonyms: down regulation of leukocyte adhesion to arterial endothelial cell; down-regulation of leukocyte adhesion to arterial endothelial cell; downregulation of leukocyte adhesion to arterial endothelial cell
Parent terms: is a negative regulation of leukocyte adhesion to vascular endothelial cell; is a regulation of leukocyte adhesion to arterial endothelial cell
Regulates: negatively regulates leukocyte adhesion to arterial endothelial cell
